Organism: Xenopus tropicalis
Source: Gene Ontology annotations
Aspect: molecular function
Evidence codes: IEA electronic annotation

Genes annotated directly (2):
- kyat3 (kynurenine aminotransferase 3): enables, IEA
- aadat (aminoadipate aminotransferase): enables, IEA

GO term: L-kynurenine:glyoxylate transaminase activity
Catalysis of the reaction: L-kynurenine + glyoxylate = 4-(2-aminophenyl)-2,4-dioxobutanoate + glycine.
Identifier: GO:0047315
Synonyms: kynurenine-glyoxylate aminotransferase activity; kynurenine-glyoxylate transaminase activity
Parent terms: is a transaminase activity
